# BRD3 (bromodomain containing 3) (part 4 of 7)

Organism: Homo sapiens
Source: GTRD 20.06
Method: at least one ChIP-seq meta-cluster of the factor in the promoter, -1000 to +100 bp from the transcription start site

Bound genes, continued:
ENSG00000188002, AL592494.2, ZNF606-AS1, STARD3, ZNF132, MERTK, GAS2, CISD3, AC091133.3, NDUFV1-DT, AARSD1, ADGRA3, ENSG00000272145, KIFC3, NCOA1, GUK1, ADCY6-DT, SEPTIN9, SLC39A1, LINC03034, TBX18, GINS3, SCN3B, S100A11, SLC44A3,
RNU6-999P, BRI3, ZNF497, BUB3, NIT1, FAM193A, ENSG00000239552, AC008438.2, ENSG00000261226, ADAMTS7P4, MARCHF3, UBA1, MACROD2-AS1, SELENOS, SLC3A1, LINC02971, AKR1C3, SRP9, ADCK1, RNF145, RTEL1, MIR210, RHOH, Z93241.1, SEPTIN1,
PALM2, ZNF252P, ANKUB1, NTNG2, AC011933.4, AL590714.1, MIR130AHG, AP003119.1, C5AR1, CTPS2, ZNF219, ENSG00000234142, ADISSP, TTTY15, PPP2R1B, GRIA2, USP24, ATXN7L3, TPP1, MEF2A, TESMIN, AC096920.1, PXDN, YWHAQ, TMEM183AP2,
ENSG00000221961, SPECC1L, RAB3IL1, SETD4, ENSG00000259115, PLPP3, TBXA2R, HCCS, AP1M1, RBCK1, PMAIP1, LINC01762, C9orf85, ENSG00000186448, PIP4K2B, TMEM208, LCORL, CAMTA1, ENSG00000272524, ZNF205, LINC00602, TFB1M, PLCXD2, DGKG, INSIG2,
MIR30A, PARG, BATF3, BRCC3, FANCD2, AC009403.2, SMO, MINPP1, AC144831.1, SENP2, BCR, DUT, SPRY4, CTBP1, DCLK1, REPS2, LINC02506, ZFHX4, DPH6, HNRNPUL2-BSCL2, ACER3, ENSG00000278234, PDPN, ENSG00000261553, SLC2A1,
TTC14-DT, RNF38, SNUPN, ENSG00000283108, TSNARE1, MTFMT, REEP2, GEMIN8, SNORD50B, TTC7A, AKAP5, SEH1L, MEST, CAP2, REV1, AC012150.1, ENTR1, GABARAP, RPL32P27, BMP1, SEM1, CNR1, ENSG00000280241, ZNF839, TBP,
TPBG, KRT8, MYO15B, SH3GLB2, LOC124906685, LINC01353, SPMIP6, LRRIQ3, DOCK6, AC011455.1, ENSG00000255292, IMMT, CRIPTO, NMU, ARPC4, DRG2, VPS13C, ARMC1, POGK, ENSG00000228600, CSNK1A1, NOPCHAP1, MIR3651, ENSG00000270177, MIR4435-1,
SND1, FAM53A, MTNAP1, SDAD1, MYORG, DCTN6-DT, ENSG00000282034, RAPGEF3, AC092535.4, UGDH-AS1, NPHP3-ACAD11, ENSG00000268858, LINC01623, TRBV14, B3GALT6, DHX8, ENSG00000267082, HLTF-AS1, ID2-AS1, NME3, ZFP69B, LGALSL, C1RL, AC012456.2, ADSS2,
EIF4G2, ANAPC5, SNHG11, CSGALNACT2, UBOX5, PTCD3, SPA17, NRSN2, NPNT, SNORD27, ZNF146, ENSG00000267422, CLDN2, ISOC1, BATF2, PELI2, RNU2-63P, VPS26BP1, LINC01128, APLP1, ENSG00000238123, PQBP1, C2orf76, AC107884.2, MSH2,
FARS2, INF2, ABI3, LOC102724023, LDB1, NUTM2A-AS1, ENSG00000267383, OAZ3, CD2BP2, PIKFYVE, EFR3A, DYNLT5, LINC02265, SEL1L2, AC027644.3, IFI27L1, LOC124904965, FAM86B3P, AC104984.2, RAB18, NUTM1, RPL5, ENSG00000272677, AC087164.1, TTC19,
MORF4L1, PGGT1B, KIR3DX1, AC012409.1, NXNL2, MDH1B, LURAP1, MRPS15, RNA5SP368, ENSG00000271938, TTLL1, RTTN, COL19A1, KDM8, BAIAP2, IDE, MMS19, MRC2, E2F2, PCDHGA11, SSPN, INPP5A, ACBD3, CACNG6, ECSIT,
METTL16, MED15, SSR2, NUP50-DT, GPR75-ASB3, PRRG2, ITIH4, PICALM, SPPL3, ENSG00000275630, RGS20, NEK2, AC104662.2, HDAC2, RNF152, ENSG00000279306, RABL6, CEP76, CACHD1, LINC02142, TMEM164, ZNF677, TRIM32, TRAM1L1, TMEM82,
CSMD3, KTN1, MIR6077, ATR, CA5BP1, BORCS8, LOC105376944, HIBCH, PRKACA, SIGLEC7, MINK1, LAPTM5, EXOSC6, PYGO2, TBC1D8-AS1, SNORD34, LINC01513, CIRBP-AS1, TG, ENSG00000280014, AF129075.2, ENSG00000224086, ENSG00000258082, CYB561D1, LOC105370802,
PRKD1, WWP2, RDH13, BMP3, FXR1, AL359878.1, ARID1A, FXN, RNU6-842P, MRAS, PRKCE, APC2, UROS, G3BP2, METTL25B, BCAR1, DCLK2, AL353771.1, TIPRL, TOR1B, ENSG00000273189, BCAP29, DDX27, RACK1, KLHL18,
ITGA5, F3, AL122023.1, DPH5-DT, ZCCHC17, NDUFS2, UTP6, CD72, EPB41L1, CSNK1G1, ZFX-AS1, FGF13-AS1, FUNDC2, PRR14, ENSG00000255606, FAM234B, ASXL1, ENSG00000261635, PTOV1, USB1, PPP3CB, TADA1, CCDC38, MARCHF10-AS1, ENSG00000205622,
GSK3B, IL36RN, AC008982.2, DLGAP4, TRMT10B, LMNTD1, FAM3A, NLE1, ANKHD1-EIF4EBP3, ZNF17, HK2-DT, SEPHS2, RERE, TAX1BP1, TMEM79, AHCYL2, AGO3, NUP214, ENSG00000225402, LINC02643, ICAM5, UBXN6, ANKRD1, AL137009.1, SRGAP2,
LINC01275, NANS, TUBG1, USP8, GNAS, ST8SIA5, POFUT3, HYI, TRDN-AS1, TNFRSF10A, LRP8, GTPBP3, ENSG00000226900, CDC50A, MRPL2, ZFP64, ZSWIM1, DPYSL2, KYNU, C1orf53, ENSG00000277922, STAG1, GCOM1, NOD2, LAX1,
PTGS2, ENSG00000248458, GPC2, DCUN1D2, CORO7-PAM16, ATP5PB, ENPP5, LINC00908, ENSG00000229140, KRT80, MT-TV, GIGYF2, AL445933.2, PRKRA, DERL1, OGFR, PPIF, EML5, CHMP5, ZNF579, AF106564.1, ENSG00000271949, SPDL1, MYO18A, SELENOM,
ENSG00000279001, ENSG00000278334, BCL2L13, SCIRT, PSME3, MIR199A2, STMN1, CLPB, SPTBN4, SPTBN1, BLOC1S2, IPO7, OARD1, ENSG00000279174, PDE7A, ENSG00000227540, LRRC45, DEPDC1, CRLS1, TET1, THAP7-AS1, SLC9A7, ACTR2, CORT, ZNG1E,
SMG1, KLC1, AC027088.1, PDIA5, AQP7, MIOS, CHAC1, SNORA16A, FRYL, ENSG00000255730, MIDEAS, IL1RAP, CCT6A, ENSG00000282827, YWHAZ, CRCP, MANSC1, MPDU1, CEP192, SERAC1, VTRNA2-1, FBP1, ZBTB44-DT, MELTF-AS1, DBN1,
RN7SL668P, CLOCK, ZNF8, ZNF714, AP001107.3, HLA-DPB1, MS4A6A, NDE1, WASHC5, CIAO3, PDS5A, CAPN5, MIR6802, TMBIM6, TRAM2-AS1, NXF1, ENSG00000261067, MSANTD2, AKIP1, FANCA, CETN3-AS1, DSCR8, VPS52, CDC7, MIA2,
C5orf15, FAM9B, LINC02613, HEATR1, SNORD12C, DNAI3, MAP1A, TMEM272, AFTPH, TM9SF2, ENSG00000204709, PIK3CD, TBKBP1, SGO2, CIC, GATAD2B, SNORA44, LINC02851, ENSG00000230918, NCAPD3, SNX10-AS1, ENSG00000249345, AGPS-DT, CCR2, ATIC,
TMEM248, ETV5, RABGAP1, ENSG00000270846, PORCN, MT-CYB, MIR193BHG, KLRK1-AS1, USP47, DEK, PSMC3, DZIP1, MZT1, ZNF865, LRRC37B, RASA2, RBM39, MYL6, C6orf141, SEMA3F, ENSG00000246323, AC067750.1, MDM2, MIR550B1, VMAC,
SNX30-DT, MYO1A, POU6F1, VAC14, LPGAT1, ENSG00000198948, NEDD8, ENSG00000254780, GNA15, AASDH, CCPG1, CTSB, ZNF484, ULK1, PPME1, NAA50, AGPAT2, ATP6AP2, HSPA1L, GPNMB, SCARB2, RFXANK, LINC01303, SMPD4BP, PARGP1,
ARMCX4, PYCR3, GCLC, BCL2L11, RNF43, AL445490.1, KRABD1, EHD1, SMARCA2, RIPPLY2, MIR148A, DHRS9, UPP2, HIVEP3, CCHCR1, NBR1, CALU, AC068987.3, TMEM268, TAF4B, KCTD15, ARFIP2, SLC38A5, GPRIN1, POLR1F,
CUL4A, ZNF580, ESF1, COG5, ZFYVE28, VCPIP1, MGAT3, VTA1, AGFG1, TNFRSF13C, SRGAP3, ENSG00000280417, ENSG00000232600, USP1, GSTZ1, LINC02681, NOG, SIGLEC17P, TMEM109-DT, MADCAM1, MT-TL1, PECAM1, ENSG00000279334, DENR, FLJ33534,
ENSG00000233099, ENSG00000226965, CNGA4, ENSG00000254755, MIR4515, STIP1, B3GAT1, TMEM11-DT, ZNF589, HIST1H3C, STYXL1, TNS3, EPM2AIP1, POMGNT1, SNX25, AC016027.1, KHK, AHCY, RNU6-163P, DLST, CYBA, LINC02243, ARHGAP29-AS1, IQGAP3, ENSG00000241690,
TFG, CKAP2L, ZNF214, ENSG00000228007, AC087222.1, SCIN, AC145285.6, PSMG4, ENSG00000283162, ENSG00000275585, DNAJC7, USP18, MAD2L1, FES, BBS7-DT, INPP5D, MIR3913-1, GSE1, KRABD3, LGALS3, ZNF548, KIF1C, ENSG00000250103, ESAM, FANCI,
AP001178.1, MCRIP2, GOSR1, MIR196A2, MIR3153, ENSG00000258560, SELENOI, COL6A4P1, GUF1, H2BC11, EGFR, IHO1, GGA3, SPESP1, KDELR1, TLE1, RIBC1, ENSG00000254333, GNB1-DT, LINC01411, BTG3-AS1, TMEM108, GLOD4, FBXO44, ZNF121,
ATP5MC1, AL136361.1, MIR5702, NUP107, SNTB1, TIMM23, NFKB2, ENSG00000240006, AC134682.1, LOC101929073, MICU2, HS1BP3, MORN4, LINC01600, ZSCAN10, TRIM69, IKBKE, MAG, ENSG00000262294, SRD5A1, CIMIP5, AC099811.4, TNRC6C, LOC124905271, CTTN,
FAAP24, KAT5, MYO6, CDR2L, MGC16275, ATP1A1, SCAANT1, SPATA24, RADIL, USP48, EFEMP2, UBR7, CCNI, SNX10, AC005332.4, PDLIM4, ADAMTS4, S100A10, SURF6, ENSG00000227379, ADAMTSL5, ENSG00000257488, LOC124904890, NUCLEOLIN, TSNAXIP1,
DENND6B, ENSG00000257252, ENSG00000258881, SACK1A, RWDD2A, HIGD2A, LSM10, ZNF420, HEIH, ENSG00000260924, GPR162, UPF2, SSR1, NHLRC3, CRYZL2P-SEC16B, EPHA5, DCTPP1, ZNF562, ZNF302, ZYG11B, ZFP36L2, EME1, ZSCAN12, ENSG00000267125, TAF1B,
LINC02846, LOC124901619, CEACAM16-AS1, ACTR3, ATP1A3, MRPL24, HIST2H2BB, LDLRAD3, SHC4, CAB39, SMPD1, MIR4659A, ENTPD1-AS1, CTNNA1, KRCC1, JAG1, TJP2, SLF2, TMEM45A, SLC22A23, PIGO-AS1, TM4SF19, SCYL3, TBXAS1, LYRM2,
SRRM5, SMIM19, ZGRF1, ASB8, AC007250.1, ZEB2-AS1, IGF1R, MIR548AL, RNU6-170P, CBLL1, FKBP15, KYAT1, RRM1, BRICD5, CIROZ, BOD1, AMIGO2, AMN1-AS1, AC026333.3, PCNX1, AKAP1-DT, FAS, ABCA2, ENSG00000249209, ZNF879,
HSPA1A, RABGGTB, SRP19, AC013248.1, RRP36, RNU6-611P, PPIL1, SHFL, LRCH3, SHOC1, TTLL4, DYNC2I1, AL365184.1, AC243585.1, IFNGR2, CNTROB, FAM171A2, CHD4, ZNF564, TMEM18-DT, SPMAP2L, AC068418.1, AC009486.1, EXT2, PCK2,
PEX39, RXFP1, TRAJ23, PSMD7, ENSG00000221514, KCNJ5-AS1, LOC124903667, SELENBP1, VASH1, TRIOBP, AC027449.1, TMEM17, CLSTN3, CACNB1, ENSG00000259372, ATOSB, BASP1-AS1, PIBF1, SIX3-AS1, ARHGDIB, ZZZ3, LRRC14, MEF2C-AS1, AC093484.2, ENSG00000213925,
ABHD12, LCE3A, TMEM60, AURKA, MIDEAS-AS1, RHCE, MLH3, GCA, LINC03021, CIMAP1D, TIGD4, DGAT2, PFDN6, DNAH7, PNPLA7, AKAP1, MIMS2, AL133342.1, PCSK6, STARD13, BTN3A1, GEMIN6, ENSG00000223768, LOC124900516, CCDC85C,
SAE1, HMGN3-AS1, COASY, AC005256.1, NIN, CCDC7, AC092803.1, H2AC11, RPGRIP1L, DNAJB5-DT, MBD2, ADO, LINC01013, ENSG00000261714, ENSG00000279473, RBM27-POU4F3, SLC25A37, PAX3, NHERF2, PRP4K, ECHDC3, HAND2-AS1, SLC35E1, ARHGAP27, ENSG00000205794,
ENSG00000249012, ENSG00000232963, AC084018.1, ZNF546, AL035427.1, CDK9, ENSG00000196741, TKT, AL136115.1, ENSG00000253181, CUEDC1, TEX48, NDUFB1, ENSG00000223473, SH3BGRL3, RLN1, AC093734.1, EXT1, UNC13D, PGBD2, NEU3, TBC1D17, TGIF1, ATF7IP, ENSG00000236514,
ENSG00000259421, IL6ST-DT, TMEM170A, BTBD9, ARHGEF26, TSSK3, SNORD110, OPLAH, PGM2, MYDGF, MIR6089, BNIP3L, PEX16, ENSG00000221990, ENSG00000272562, LARP4B-DT, SF3B1, TTC8, AC008738.5, RPS6KL1, ENSG00000254197, SLMAP, ATG9B, SPPL2B, PCID2,
CPS1, ENSG00000233720, SYNGR2, THOP1, MRPL12, SPRY3, RIPOR3, AP001476.2, CAPS, SH3BP5L, TCEAL3, LMNA, C22orf23, SLX4IP, KIF5B, SPATA17, EXTL2, HGD, NPY, MIR4457, ENSG00000237276, ELN-AS1, DYNLL1, CFAP97D1, LIPE,
ENGASE, GLG1, KIF13B, MON2, RRAGC-DT, RNF227, SLC25A16, CBX3P2, MAPRE1, AK9, RFX3, IFT70A, GATB, STT3A, MIR6737, BSN-DT, AL359258.2, RAD51B, NCF2, PIERCE1, PPARG, GPR183, DYNC1LI2, SYDE2, ENSG00000236269,
ENSG00000279344, EDAR, ENSG00000229899, METTL9, CMIP, DDIT4L, ABCD1, CRYBB1, DDHD1, MAP3K9, IRAG2, KLHL20, MS4A14, GFPT2, DNAJB9, PTGES3L, POLE3, SNORA57, LRWD1, AC116609.2, DYRK1A, AC134043.2, PPARA, HGSNAT, FOXJ1,
AC024267.6, BX322234.2, SEPHS1P6, ZNF543, SNX32, DPYS, CIAO1, GUCD1, RNASEL, ENSG00000258741, CDK18, ENSG00000225407, RRP12, ENSG00000273217, AC108751.4, SRF, CCDC178, CCDC149, ZNF678, FGD3, KIF13A, CFL2, ENSG00000259826, CMBL, ZGLP1,
GCNT3, SEPTIN7P2, LOC100287290, ALDH9A1, OCLN, ELAVL1, CEP43, NUDT14, LINC00922, XRCC3, PTS, APOM, ENSG00000234690, PIP4P2, TSHZ1, MCM10, STX3, HYMAI, FAU, MCAM, DEDD, RCAN2, ENSG00000224616, NUMBL, ENSG00000257878,
CHILL1, AC020765.2, CCNG1, HES4, SNORC, WASHC3, MTCL2, RCCD1, FOXJ2, BUD13-DT, ENSG00000267990, ENSG00000205534, IL17RA, CCDC78, ENSG00000269054, SERPINE2, NDC1, GTF2A1-AS1, EIF1, COL3A1, CRIP3, LRRC51, TRGV7, SFMBT2, RNU2-4P,
LINC02920, LTAP1, DTX4, ENSG00000239911, ENSG00000248101, RIDA, NUP133, GJC1, ACSF3, MIB1, GSDMD, RNU11, HOXB3, VPS28, VAV2, ZIC1, AC025262.1, AL157813.1, CBX8, ATAD3B, CBLL1-AS1, FOXI3, LRRC40, ATP6V1G1, TOPBP1,
LLPH-DT, AL133551.1, TOP2A, MIR7111, PPP1R21, AC096649.1, VSIR, ATF6-DT, YAP1, YTHDC1, ZNF587, USP17L24, PSENEN, DOCK7, PTPRE, ENSG00000237854, LSM5, MYCBP2-AS1, CLEC2D, GSS, NTSR1, ZBTB20-AS4, D2HGDH, CD33, CRYZL2P,
RNF187, SNX11, UBE2DNL, HAGLR, ABTB3, NDEL1, MAPKAP1, ENSG00000262660, RPS19BP1, CENPH, ENSG00000230310, KCTD12, EPHB4, METAP1, DDX39B-AS1, DHX16, DNM1P46, TUBB2B, AC118755.1, MNT, CLSPN, ACAA1, COPB1, GARRE1, SELENOK,
HSPD1, TAT-AS1, PLA2G6, RUVBL2, CR2, MCMBP, ENSG00000170089, SLC16A2, TRAPPC6B, JPT2, POLR2D, ENSG00000174840, SMC1B, RUNX2, RAD51AP2, SKP2, FN1, ENSG00000277981, USP3, PARD6A, DDN-AS1, RBMS3-AS2, TFEB, LYZ, ENSG00000233806,
AL359397.1, PCBD1, AL133240.1, CHTF8, LOC107985020, SENP3, PGAP4, SLC9C2, ABRACL, CCR5AS, LHFPL1, RALGDS, AL161937.1, ENSG00000141979, BRSK2, LHFPL6, ZBTB17, BICDL1, STIMATE, HLF, SHF, CPB2-AS1, AL512598.1, MED10, ALOX12B,
DEXI, PLBD2, ENSG00000259630, ZPBP, ZNF93, DAPK2, HOMER3, RSAD1, SLC71A3P, QRICH1, PEPD, ENSG00000132832, ING1, EPS8, SOCS3-DT, ZSCAN9, SLC39A13-AS1, TH2LCRR, PPP1R15A, FLNC, XKR6, TNFRSF19, MAF, SNRPD2, FAM218A,
SRPK2, ENSG00000283515, ZBTB48, NINL, ENSG00000255760, COPS6, ZDHHC20, PDCD2, ZBTB39, OST4, ID4, NAGLU, PSMD4, TFDP2, MAP1LC3B, RIOX1, ENSG00000206120, SUMO3, SLC25A36, DPF2, BMP2K, FLNC-AS1, ENSG00000229792, LINC02425, ZNF516,
LAPTM4A, PSMC4, SCYL2, PNPLA8, SPHK2, UGT1A6, MTRF1L, NOP16, ENSG00000231991, CDCA8, DHX9, TP53, LIG1, WDFY3, PTPRK, HOXB-AS1, CILK1, PIGQ, WHSC1L2P, GADD45B, ITGB1-DT, PIGN, DLGAP1, CD109, SYT1,
PPP1R3D, FMC1-LUC7L2, TMEM115, COQ9, TMEM70, DGUOK-AS1, RPL31, ADAMTS18, LOC124909376, TPPP2, ERCC6L2-AS1, KRTAP4-8, AC008686.1, AL135818.2, CFAP69, AC007950.2, SAMD15, SEC22A, FOXL2NB, AC027307.3, IFFO1, HSP90AB1, ENSG00000184220, ENSG00000279865, PLAAT4,
GPR78, ENSG00000214106, ENSG00000120709, HR, SIX4, AC010205.1, ASTILCS, PLEKHA8, HCFC2, DLG1, SAP30, AC012508.2, MIR548H5, TAL1, MBOAT2, DEPDC5, ATP1B1, CWC15, ZNF512, RN7SL178P, SNORD58A, COQ4, PCBP3, ENSG00000124224, DPH1,
DGKD, SAXO1, HMGXB4, HTATIP2, AHI1, LINC02138, ENSG00000245322, RAB11FIP2, SMARCAD1, LNCTAM34A, RWDD3-DT, AC092295.1, RNF130, BRD3OS, FBXL15, CEBPE, FCHO2, RAET1G, CCT6B, ENSG00000273784, MYBPH, MAGI3, ENSG00000254286, MAP3K9-DT, KCNE2,
ZNF891, PARD3B, ERI2, LINC02863, IMPA2, NSMCE2, NUP43, ARPC4-TTLL3, ENSG00000225302, NUDT19, FAM135A-AS1, NCR1, TAF12, ZNF44, AL353708.3, ZNF432, IL15, FAM53B-AS1, SLC44A1, RND2, CATSPERZ, SEC24C, PTTG1, MAP2K4, STEAP2-AS1,
LIPC, EYA1, PSME3IP1, AGGF1, KIAA1671, POLM, CCDC88B, SHMT2, HOMEZ, ENPP3, RBPMS-AS1, DLX4, ENSG00000267581, CYB561D2, ZNF232-AS1, MBP, ENSG00000234076, ITGA4, CARD9, MIR6892, GDE1, LY86, TBK1, ZNF12, ENSG00000234695,
ENSG00000253582, EIF2S3, ITPKB, ENSG00000269533, NSMCE1, AC011445.1, MIR6864, ENSG00000227110, SOX12, KNL1, PFKFB2, SGCE, AC006157.1, C4orf36, EVI2A, ENSG00000233639, SLC11A1, C10orf90, RNU5A-1, AC021594.2, MR1, LOC729998, DMTF1-AS1, LARS1, ZNF692-DT,
MPO, ILKAP, IL17RD, LYSMD3, AC017083.1, MTSS1, NSFL1C, CNOT6, LYRM7, PKM, CTU2, STAC, ENSG00000228791, NET1, OSTF1, CLCN6, PRAF2, HDDC2, GPR19, SUV39H2, ENSG00000280152, CLDN16, AL160408.4, CDK5R1, MYADM,
FHIP1A-DT, LOC105374796, ENSG00000280440, RPP14, KIFBP, AC069185.1, ENSG00000277013, KLHL9, DYNLL2-DT, ASB15-AS1, UBE2E2, ENSG00000175170, ZCCHC14, GINS1, MAN1A2, PLSCR3, LMAN1, MYBBP1A, TRGC1, SHLD1, HOXA4, KIF20B, PC, ZNF687-AS1, NEAT1,
AGBL4, LINC01585, MIR4715, ACAD11, CLTB, SDHAP3, MAPKAPK5-AS1, C16orf46, AC091045.1, SIX6, SPATA12, ENC1, HACE1, FDX2, WDR81, MED7, ENSG00000266913, SNORD45C, ADGRE5, ENSG00000266009, RNASEK-C17orf49, FGF1, RABGAP1L, PTOV1-AS1, CHMP1B,
ERC1, EIF2AK2, POLR1C, FBLN7, SNX9, NMT1, GCNT1, SH3PXD2B, RAB36, TNKS2, TPST2, SDHAP4, MLF1-DT, KRT10, FAM227B, LOC105375743, KPNB1-DT, ENSG00000274874, CTCF, ESD, GFER, MIR4470, SCAND3-AS1, THSD4, CCDC3,
GPAM, AC087289.2, ENSG00000241026, PTGER2, AC006213.2, ARHGAP11A, IRF1, ENSG00000214559, SLFN13, TNFRSF10B, TMEM51-AS1, CPSF4, MEN1, CYB5R3, AC008115.3, MIR210HG, SNAI3-AS1, ABHD2, HCG18, SNX17, PRDM15, NAT9, ARHGAP44, FBXO8, CALM3,
ENSG00000260608, POLR3A, LZTR1, METTL13, PAQR4, PPP2R5A, ATF4, CAMSAP2, ERVMER34-1, TPK1, ACVR1, ENSG00000183586, ZFAND3, SETD1B, ENSG00000273433, SYDE1, BAZ1A, ENSG00000159216, CCDC90B, ZNF233, GPHRA, EIF3D, ZNF525, RNA5SP18, TPSG1,
RMI2, HLA-L, WBP4, PJVK, DICER1-AS1, EFEMP1, STK4, LRRC37A5P, CDX2, SYNGR3, ATXN7L1, KCTD19, CA11, SPATS2L, SP110, VAT1, ENSG00000255144, ACADS, APLF, AC007493.2, CTSS, LINC03042, S1PR4, OSBPL11, RSBN1L,
MAT2A, RAB8A, SASS6, SRP54, SGK2, KCNG3, BLZF1, JUND, EGLN1, MDFIC, ELANE, ENSG00000225506, PANO1, ARRDC4, ENSG00000232487, EPG5, UBALD1, ENSG00000239500, AC074327.1, ENKD1, PARS2, VCF1, SUCLA2, SMC5, ABCA11P,
PPM1G, USP22, PSMB1, CRY1, SLC13A4, LIX1L, GINS2, TSPAN12, RNU2-2, ZNF20, QKI, IFT172, SLC28A2-AS1, MAFK, PRMT2, LCLAT1, STMN3, PXN, APMAP, ENSG00000237298, SNORD2, ZNF764, NAA38, CATIP-AS1, CA14,
MAN2B1, ASNS, SPIRE1, LINC02323, FADS6, RPSA, PHF13, DYNLRB2, AC011445.2, SEMA3B, SNX3, AC004895.1, CHST2, APOA5, FAHD1, TRERF1, CANX, IKBKB, RREB1, POLR3F, NOLC1, ATP6V0CP3, GPATCH4, OAS3, ATP5MF,
SNAI1, SORBS2, H2BC21, PRICKLE2-AS3, ENSG00000237436, SLC33A2, CROCC, IFI6, APOO, METTL21A, FERRY3, AC017002.1, AC116913.1, FMC1, LPCAT2, PDE6D, ENSG00000262772, PEBP1, MIEF2, IRF5, IDUA, ENSG00000258754, ATP6AP1, TTYH2, MAGED2,
CXCL1, AMMECR1, AL121845.4, PPP1R13L, ARFGAP2, HNRNPK, PPTC7, ZNF326, HEXIM2, CR1L, XPR1, DHCR24, AC136475.7, BRMS1, NEK7, HCFC1, RTN2, AURKAIP1, GAR1, H2BC18, LINC00667, TSNAX-DISC1, TEX2, LAMB1, SLC30A10,
CRAMP1, GLA, PIDD1, ENSG00000230084, KDM3A, AC008569.1, ZNF48, NR2F2, RSBN1, NCOA5LP, AOX2P, SNORD3J, LMO7, MIS12, TEN1, CT62, NEURL1B, DTD2, RABL2B, ENSG00000227307, ENSG00000274817, PRKAR2A, MEX3B, ABHD15, ELOVL4,
DTD1, ENSG00000281446, ENSG00000277602, ASGR1, POLR2J4, CBFB, RHBDL1, ENSG00000232174, CARS1, DKFZP434A062, BLACE, ENSG00000261071, TYW1, MIR4634, ENSG00000198454, TMSB4Y, PFDN1, LINC02289, A2ML1, HOPX, PHF5A, SHARPIN, PSIP1, ENSG00000240050, ENSG00000244879,
DMRT3, MYOM1, PCNP, TNFAIP3, ZNF230, POLR2G, ASXL2, PRAME, KATNBL1, ACAP2, LOC124900375, ENSG00000259239, KLF2, TEP1, STX5, NFE2L3, MLNR, CYTH4, HBEGF, GPN2, TCN2, NNT, MRPL40, DIS3L-AS1, ENSG00000226440,
CD101-AS1, NUDT16-DT, BCO1, ENSG00000277469, GPN3, AL139021.1, SGPL1, HES6, AMN, C4orf54, ZNF37BP, TENT4B, ENSG00000273004, ZNF559-ZNF177, ABHD17A, PYURF, RPL29P2, ENSG00000283352, PTPRC, ARRDC1-AS1, SNORA3A, AFDN, AP5S1, INCENP, ZFYVE16,
SLFN11, EPHA5-AS1, SH3BP2, ENSG00000279410, PLCG1, PRPS1, TUBA1B, CLMP, ENSG00000164053, MIR6781, TRG-AS1, SNORA3B, ALDH5A1, MIR6068, CNNM2, IVNS1ABP, AC243654.1, PTMS, ZNF652-AS1, IPO5, APOL3, TMEM59L, ENSG00000260249, CHMP4C, LINC02098,
ENSG00000229931, NAMPT, PIGT, TRGJ1, CASP4, ENSG00000238058, SPATA1, DIMT1, ENSG00000246889, ENSG00000267751, MIR4522, BMAL2, VIT, CIZ1, TMCO1, RNF6, CPNE3, TOLLIP, ATF6B, YTHDC2, ZNF407-AS1, SNRNP25, LINC02958, METTL25, DSCAML1,
RASA3, YARS1, ENSG00000255439, KYAT3, AC019254.1, PRR5, ITGB5, CMKLR2, EFCAB7, UNKL, FUBP1, SZRD1, LSM12, PRR11, EEF2K, EXOC7, ENSG00000280675, AHSA1, AC116021.1, PRR36, MANBAL, TBC1D8, IL20RB, AL451069.2, HOXB13,
SIDT2, LYNX1, AC016877.3, ANKRD13C-DT, ENSG00000250362, SART1, METTL17, LOC105371956, FAM234A, R3HCC1, BTAF1, ADSL, FAM168A, ASH1L, ENSG00000248693, DPYSL4, PON2, GDF11, POLR2J2-UPK3BL1, AZIN1, NUTF2, PEX10, BSDC1, CIART, BRWD1,
YWHAB, APIP, NUP93, SAMD9L, AC090912.1, SGF29, TFAM, ZNF160, TBC1D15, TMEM186, ENSG00000266929, PKMYT1, HOTAIR, ST7L, SLC9D1, AC020905.1, CD83, ENSG00000258503, TSC22D1, UVSSA, NPAS2, RPS6KA6, SMAD3-AS1, PPP3CA, RASSF5,
DCAF8, ENSG00000223478, GOLGA4, LOC105374901, AC099314.1, ZBTB33, CACNA2D4, FCAMR, ZNF880, PUM1, ZCWPW1, XPO4, SNAP23, MS4A3, MAOA, UBE2Q1, PPP1R9A, RNU1-19P, NPHS1, WDR35, TUBB3, DYRK3, RGS10, FSD1L, U2SURP-AS1,
MAP1B, SNORA84, GPR158, KCNE4, MFHAS1, PAQR9-AS1, PID1, ENSG00000253111, ENSG00000228327, FAAP100, PER3, USE1, CENPX, AC005785.1, VWA8-AS1, SDCBP, MGA, AC099343.2, DDO, RELL2, SCP2, AC022509.3, ENSG00000256748, POLR2M, ENSG00000278952,
ENSG00000260233, BID, ENSG00000230098, ENSG00000246982, SHLD2, ENSG00000261220, CTBS, GDPD1, TRPC1, EMB, ENSG00000233108, UBR2, CAPZB, PCK1, ANKHD1-DT, MPPE1, RPS8, ENSG00000124593, CDYL, TDP1, CDKL3, FLJ38576, ARMC7, EPHB1, ENSG00000268790,
AIRIM, CDKL5, NAV2-AS5, ACSF2, CDH2-AS1, TFE3, PRRC2B, EFCAB10, DDAH2, KIF2A, THRB, GNA13, SLC25A18, SYNE1, CHMP3, ENSG00000283023, HS3ST3A1, ARL2, GIN1, FBXO9, SEMA3E, PCNT, KCTD20, ZSCAN21, CCDC8,
C1QTNF1-AS1, RNU6-951P, SLC41A3, ENSG00000262352, ENSG00000280132, XXYLT1, SAC3D1, RNASEH2A, MIR4434, ARK2N, ENSG00000271335, DDX54, XPO6, TNFAIP2, ADCK2, LAMC2, ENSG00000280852, TWSG1, ELOVL3, ECE1, ENSG00000242062, UQCRH, RPS3A, WAC, ENSG00000197182,
ZNF619, TRIAP1, MEF2C-AS2, KCNT2, CCER2, CCNB1, NPAS1, MRPS24, AC074031.1, AC005606.2, SELENOOLP, SNCAIP, PRKCQ-AS1, ZFR, AC004771.4, ENSG00000235945, PDE4A, WNT5A, PCBP1-AS1, HLCS, VPS13B, ERVK3-1, CHMP7, LIMD1, ENSG00000237786,
ITFG2-AS1, LRBA-AS1, BCL2, TNIP3, BRME1, IBA57-DT, FAT1, RSRC1, ZBTB20, CIDEB, MCM3AP, CARD8-AS1, MID1IP1, OR6P1, ENSG00000182257, KIAA0753, ADGRE3, ENSG00000259316, FMR1, ESYT2, POLR1HASP, GLCE, H2AC12, AC104564.3, CLECL1P,
PRDM14, CLYBL, CLBA1, CHST10, FKBP8, ELOVL1, AC069209.1, CD68, MATN1-AS1, UNC5B-AS1, NDUFS6, ARF1, AL445685.1, ZFTA, ENSG00000276958, WDR25, NSUN3, RCC1L, PHLDA2, GRHL3, MTMR3, STAU2, ENSG00000226856, ENSG00000283228, ZNF252P-AS1,
GPR150, SLC4A3, PRLH, ENSG00000257808, LILRA2, PAPOLG, AP1S1, SNRPB2, NRDC, ENSG00000226822, ENSG00000204791, ARL6IP5, MOB3B, ENSG00000250299, SLC35B2, DDX42, MIR4673, DAPK1, H4C9, ENSG00000227799, LY9, ZNF74, C16orf54, HENMT1, TSPAN3,
ENSG00000273537, MAGEH1, LNCOG, SLCO2B1, PSMA1, LINC02982, COMMD2, LEPR, IL18, TYK2, PSAP, MT-TN, LINC00996, FAM89B, GAPDH, PGAP6, CFAP58-DT, ATP1B3, GAK, PDE1A, GNG5, ENSG00000178882, ZNF112, CBX5, ENSG00000272888,
CACNA1G, GMCL1, TRABD, MT-TQ, COA6-AS1, APEX1, PARP8, ABHD1, CCT8, AC021188.1, LOC124903852, GFOD2, IFI44, RB1CC1, POLDIP2, LINC01291, RRP1, CCDC169, TRIM13, FKBP9, CEP83-DT, AC012531.1, CC2D1A, PRPSAP1, CD40,
KANK3, GOLPH3L, ENSG00000256073, BICRA, MED4, ENSG00000256262, SPTSSA, SNORD43, COX7A2L, ENSG00000258168, NIF3L1, ENSG00000258793, MAP4K3-DT, AHR, CCND3, MIR152, AL442067.1, APRT, HARS2, AP001172.1, RNU7-27P, COX8A, SLCO5A1, OR9G2P, DHDH,
MYBL2, TRAJ55, PEX19, AP3S2, CSNK1D, VTRNA1-3, RORA-AS1, WBP2, CYB5A, ENSG00000254427, MTCO3P12, TAX1BP1-AS1, ALDH16A1, ZNF488, ZNF738, ZNF470, SNX15, ENSG00000260669, ZNF324, RANBP3-DT, SRI, IGFBP7-AS1, TACC1, MIR3912, EBF3,
SSBP1, UTP18, FRG1BP, ST8SIA6-AS1, PMEL, NOMO1, ERMARD, ENSG00000273066, SLC25A12, GPR108, AC112484.1, POLR2I, NCAPH, TMEM147-AS1, LOC101927702, CREB3L1, SLA, FCGR2A, ZFP14, ENSG00000151611, NEO1, LNX2, KDM1A, IPO13, STAT1,
FAM50B, PDGFRA, ENSG00000231162, ENSG00000282381, AC007029.1, AL161772.1, RNU6-92P, AL132857.1, CDC42, ENSG00000259595, AC009063.1, TENT5A, ENSG00000272269, ENSG00000224066, QRFPR, PALS1, PSEN2, EEF2, KIF3C, HSD17B1, UNC5C, PAX2, FAF2, ENSG00000214347, RNU6ATAC32P,
PPP4C, PPP1R2, URGCP-MRPS24, AC008738.6, SLC49A3, ALKBH7, CYP4V2, BHLHE22-AS1, NCDN, GATAD2A, SNX19, ENSG00000226767, ENSG00000278982, FYB1, NBEAL1, ENSG00000269921, AL109614.1, OR2U2P, CLDN6, UNC93B1, DDX11L5, SUGT1P4-STRA6LP, ATG9A, MED23, ENSG00000234261,
RAB3C, INTS8, RBMS2, KCTD13, SNORD18A, ENSG00000156273, AC109492.1, REL, ENSG00000254929, RIC1, TMEM101, PPT2, FGF21, RAB3IP, AC098614.1, AC092757.3, PHTF1, BASP1, PREX1, ARRDC1, TAPBPL, NPRL3, NDUFAF7, PPP2R5D, AP4B1,
GNAZ, TPTE2-AS1, SLK, RCAN1, AC008735.1, TXNDC15, RGS2, PLEKHG5, PTX3, COL5A2, DPP3, RN7SKP114, DNAH2, ZNF611, ENSG00000203709, PAQR9, ENSG00000258404, ENSG00000215440, MMP19, NDUFA10, CFTR-AS2, TMEM245, FAUP4, PKD1, SLC66A2,
ENSG00000231160, ADAMTS14, ACVR2B-AS1, TRIDDENT, RECQL, ZNF189, DNAJC14, TTC1, ANKRD37, ENSG00000219532, FKBP10, ZC3H7A, NENF, MRM2, CENPM, Vault, TMEM204, WASF3, ZSCAN26, NPY1R, YAP1-DT, TRIM44, RPS6KA4, ENSG00000237864, AL513122.2,
CHAF1A, SCARNA13, ENSG00000269303, TGM5, NCAPD2, ENSG00000268510, ENSG00000279285, TSSC2, CEBPB, ENSG00000243022, CUL1, AC103855.3, GYG1, FKBP14, TMEM105, ARF5, VPS72, ATP6V1B2, TMEM39B, RN7SL181P, CORO1B, UAP1, ENSG00000262526, SSBP3, RAD51AP1,
GRK4, AC097358.2, TBC1D13, ADD3-AS1, EDN3, ZNF644, ENSG00000271888, AC018904.2, ETF1, HIPK3, SPACA9, NAA60, SUGT1-DT, SLC25A4, MESD, AL161640.1, NME2, THAP6, MIR3142HG, SCLT1, GANAB, LUC7L, PPP4R1, SLC35D2, AC067930.1,
AHI1-DT, WDR13, ZFP30, GTF2A1, METTL5, LFNG, DLG5, EXOC4, RSL24D1, PRR15, HNRNPD, ENSG00000272692, SEPTIN8, VHL, AATF, IGLJ7, G6PD, PSMB8-AS1, DAD1, ARHGDIA, IGDCC4, RDH11, PORCN-DT, ERCC5, E4F1,
CEP104, AC078802.1, SIRAL2, HPDL, RTL10, PIGR, NSMCE4A, LYPD6B, HDAC1, ZNF304, AC008403.3, SLX4, RPL21P129, HDHD2, SSR4P1, PLPPR1, NEU1, ENSG00000228616, ENSG00000268669, RGS5, Z98752.4, CRYBB2P1, RP2, CASP3, ENSG00000243243,
RPS2P52, MIR4466, SCUBE1-AS1, PCTP, TPT1, LOC101929270, GFUS, AL020996.1, CCRL2, CFB, RAD51-AS1, EPM2A-DT, FZD3, ENSG00000224167, STARD3NL, KPNB1, PCBD2, TMCC1-DT, TRMO, KCTD9, DUSP5, YBX3, ASH2L, MIR5588, QRSL1,
AC022784.6, LINC02352, TRGV1, UBLCP1, DIAPH1, ILF2, CTCFL, SEPTIN7P1, IL31RA, AC004466.2, HOXA7, P2RX1, AL031733.2, FHIP1A, ENSG00000244065, ZBTB12, ANAPC15, AC025165.5, COX14, AC120024.1, RNF150, SMG1P3, EXD1, ZNF394, EIF6
